# Nephritis, Interstitial

Organism: Homo sapiens
Source: Harmonizome dataset DisGeNET Gene-Disease Associations
Set type: disease
Association: gene-disease associations curated from genetic association studies
Measurement: genetic association by data aggregation from genome-wide association and other genetic association studies

Genes (74):
ACE AGT ALB ANGPT1 APOA1 APOL1 APRT ATP6V1B1 B2M BRAF CCL1 CCL2 CCL7 CCN2 CCN3 CCR5 CD68 CLCN5 CNDP1 CRP CYP2C9 CYP2D6 DCN DHCR7 EDN3
EGR1 F10 FAN1 FGF2 FLI1 FLII FOXP3 GLA GZMB HLA-DQA1 HLA-DQB1 HLA-DRB1 HNF1B HSPG2 IGSF3 IL10 IL18 IL2 IL4 IL6 MPO MUC1 NGF NOS1 NOS2
PDCD1 PLA2R1 RBM45 REN RNLS SDC1 SDC2 SEC61A1 SERPINB9 SLC12A3 SLC16A12 SLC3A1 SLC4A1 SLC7A9 TCF7L2 TGFB1 THBS1 TINAG TM7SF2 TNF TRPC6 TTC21B UMOD XDH

Link: https://www.disgenet.org/browser/0/1/0/C0027707
